Organism: Bos taurus
Source: Gene Ontology annotations
Aspect: biological process
Evidence codes: IMP mutant phenotype

Genes annotated directly (1):
- IGF1 (insulin like growth factor 1): involved in, IMP PMID:8713639

GO term: negative regulation of P-type sodium:potassium-exchanging transporter activity
Any process that stops, prevents or reduces the frequency, rate or extent of sodium:potassium-exchanging ATPase activity.
Identifier: GO:1903407
Synonyms: down regulation of (Na+ + K+)-activated ATPase activity; down regulation of (Na+ + K+)-ATPase activity; down regulation of ATP phosphohydrolase (Na+/K+-exchanging); down regulation of Na(+)/K(+)-ATPase activity; down regulation of Na(+)/K(+)-exchanging ATPase activity; down regulation of Na+,K+-ATPase activity
Parent terms: is a negative regulation of ATP-dependent activity; is a negative regulation of potassium ion transmembrane transporter activity; is a regulation of P-type sodium:potassium-exchanging transporter activity
